Organism: Danio rerio
Source: Gene Ontology annotations
Aspect: biological process
Evidence codes: IBA biological aspect of ancestor; IEA electronic annotation

Genes annotated directly (5):
- bsnb (bassoon (presynaptic cytomatrix protein) b): involved in, IEA
- erc1a (ELKS/RAB6-interacting/CAST family member 1a): involved in, IBA
- erc1b (ELKS/RAB6-interacting/CAST family member 1b): involved in, IBA
- pclob (piccolo presynaptic cytomatrix protein b): involved in, IEA
- rims3 (regulating synaptic membrane exocytosis 3): involved in, IEA

GO term: maintenance of presynaptic active zone structure
A process which maintains the organization and the arrangement of proteins at the active zone to ensure the fusion and docking of vesicles and the release of neurotransmitters.
Identifier: GO:0048790
Synonyms: maintenance of pre-synaptic active zone structure
Parent terms: is a maintenance of synapse structure; is a presynaptic active zone organization
